microRNA set: GO0031996 thioesterase binding
Species: Homo sapiens
Database: miEAA, miRWalk GO mature

microRNAs (42):
hsa-miR-29a-3p, hsa-miR-181a-5p, hsa-miR-29b-3p, hsa-miR-16-5p, hsa-miR-320a-3p, hsa-miR-27b-3p, hsa-miR-29c-3p, hsa-miR-146a-5p, hsa-miR-92a-3p, hsa-miR-7-5p, hsa-miR-4284, hsa-miR-137-3p, hsa-miR-26b-5p, hsa-miR-378a-3p, hsa-miR-146b-5p, hsa-miR-103a-3p, hsa-miR-224-5p, hsa-miR-330-3p, hsa-miR-183-5p, hsa-miR-194-5p, hsa-miR-101-3p, hsa-miR-142-3p, hsa-miR-93-3p, hsa-miR-652-3p, hsa-miR-1-3p,
hsa-miR-34a-5p, hsa-miR-98-5p, hsa-miR-185-5p, hsa-miR-195-5p, hsa-miR-484, hsa-miR-132-3p, hsa-miR-128-3p, hsa-miR-216a-5p, hsa-miR-608, hsa-miR-30a-5p, hsa-miR-30c-5p, hsa-miR-122-5p, hsa-miR-155-5p, hsa-miR-221-3p, hsa-miR-605-5p, hsa-miR-375-3p, hsa-miR-106b-5p
